# pyrimidine deoxyribonucleotide biosynthetic process

Organism: Canis lupus familiaris
Source: Gene Ontology annotations
Aspect: biological process
Evidence codes: IEA electronic annotation

The chemical reactions and pathways resulting in the formation of a pyrimidine deoxyribonucleotide, a compound consisting of nucleoside (a pyrimidine base linked to a deoxyribose sugar) esterified with a phosphate group at either the 3' or 5'-hydroxyl group of the sugar.

Genes annotated directly (1):
- DUT (deoxyuridine triphosphatase): involved in, IEA

Further genes annotated to more specific terms (7):
- CDADC1 (cytidine and dCMP deaminase domain containing 1)
- CMPK2 (cytidine/uridine monophosphate kinase 2)
- DTYMK (deoxythymidylate kinase)
- RRM1 (ribonucleotide reductase catalytic subunit M1)
- SHMT1 (serine hydroxymethyltransferase 1)
- TK1 (thymidine kinase 1)
- TYMS (thymidylate synthetase)

Identifier: GO:0009221
Synonyms: pyrimidine deoxyribonucleotide anabolism; pyrimidine deoxyribonucleotide biosynthesis; pyrimidine deoxyribonucleotide formation; pyrimidine deoxyribonucleotide synthesis
Parent terms: is a pyrimidine nucleotide biosynthetic process; is a pyrimidine deoxyribonucleotide metabolic process; is a 2'-deoxyribonucleotide biosynthetic process
Child terms with annotated genes: dUMP biosynthetic process (1); dUDP biosynthetic process (2); dUTP biosynthetic process (1); dTMP biosynthetic process (4); dTDP biosynthetic process (2); dTTP biosynthetic process (3); pyrimidine deoxyribonucleotide salvage (1)
